Disease: Autosomal recessive hypophosphatemic vitamin D refractory rickets
Species: Homo sapiens
Database: DisGeNET, all sources
UMLS: C0342643
Class: Disease or Syndrome

Score 0.3 or more (2):
DMP1, ENPP1

Score below 0.1, mostly text-mined (9):
FGF23 PHEX PTH CTNNB1 GALNT3 IDUA PHKG2 SOST NSUN2
